Organism: Homo sapiens
Source: SynGO

Annotated genes (5):
- ACAN (aggrecan): PMID 27615741 (cultneuron, confocal, antibody)
- BCAN (brevican): PMID 10414531 (intacttissue, em, generic, antibody); PMID 16503162 (cultneuron, confocal, antibody)
- NCAN (neurocan): PMID 29670169 (intacttissue, em, antibody); PMID 30356641 (intacttissue, em, antibody); PMID 29670169 (intacttissue, em, antibody)
- TNC (tenascin C): PMID 16452087 (intacttissue, msms, generic, none)
- TNR (tenascin R): PMID 11598921 (intacttissue, em, antibody)

Synaptic term: perisynaptic extracellular matrix
GO term: GO:0098966
